Organism: Homo sapiens
Source: Harmonizome dataset GeneSigDB Published Gene Signatures
Set type: PubMedID
Association: gene-PubMedID associations by PubMedID of publication reporting gene signature
Measurement: association by data aggregation

Genes (249):
NDUFB5, SYN2, ATP11C, LIPH, COX6C, SDHD, SLC16A6, LLGL2, ABCA8, FXR1, STK3, CAPRIN1, SPAG1, HOMER1, PNMA3, MARCHF1, KCTD2, KLHL6, ATP6V1C1, CASKIN2, SYBU, WIPI1, MYC, IGF2BP2, YWHAZ,
CNOT6L, RPL38, MTPN, BIRC5, MFN1, PIAS1, GSDMC, EMX2OS, RAD51C, MRPS7, SRP68, ABCC5, NT5C, FKBP9, DEPTOR, DCAF13, TK1, EIF5A2, RPL30, PRPSAP1, FDXR, MTSS1, DEF8, POLR2H, SRA1,
ACTL6A, RBM12B, GRIN2D, VCP, SAP30BP, ERBIN, ITGB4, SOX9, SLC30A1, PSMD2, TMEM94, ZFAT, TTC14, FZD6, EXOC7, EBF1, RCBTB1, KHDRBS3, EMC2, PIK3CA, EIF3H, SLA, FLRT2, MRPL47, PSMD12,
GPR160, JMJD6, RPS28, EIF4A2, CD300A, PRKAR1A, ZHX2, NAT9, WASHC5, GIT1, NDRG1, ACOX1, WBP2, VPS13B, PTDSS1, PABPC1, GRB2, NCEH1, SRSF2, ZNF706, TBCCD1, LAPTM4B, TRIB1, HAS2, SLC16A5,
KIR3DL1, GEM, EIF2B5, ARHGAP23, MARCKS, EIF3E, ABCA5, SOX2, MTERF3, BPTF, H4C15, ZHX1, LGALS3BP, BCL6, COG1, RAD21, MRPL58, CEACAM6, SNX13, TNIK, SLC7A1, SLC39A11, PITPNC1, RAD54B, RIDA,
RFC4, CTHRC1, SACM1L, DUSP16, PLD1, RPL39L, MRPL13, TMC6, AANAT, TUB, SEC14L1, EXT1, HNRNPU, GRHL2, TNFRSF11B, ABCF3, RNF139, CCNE2, RGS22, FBXO32, COL14A1, NLGN1, LAMP3, MAP3K2, ANXA13,
FAM169A, PHF20L1, XIAP, GRAMD2B, CCN4, NTAQ1, C11orf58, ATP5PD, MATN2, PLEKHF2, USP36, METTL23, POLR2K, AP2M1, NUDCD1, EEIG1, VKORC1L1, DNAH17, PDE4DIP, ENY2, RTN4R, TRPS1, FAM20A, PDCD10, TATDN1,
ATAD2, USP13, TIMP2, H3-3B, SEPTIN9, CCDC3, LRP12, ETV5, CHRD, ST6GALNAC2, TNRC6C, UQCRB, RRM2B, DIXDC1, MCCC1, SYNGR2, SKIL, VIRMA, GNA13, SNTB1, AMZ2, PARL, GALK1, ATP11B, PPP2R5E,
NDUFB9, KCNAB1, PDP1, SLC26A7, TRA2B, SERPINI1, UBR5, C19orf25, KLHL24, SLC25A19, KIAA1958, PODXL, MTDH, SUMO2, NOL4L, KPNA2, GPRC5C, NOL11, TSEN54, EIF4G1, EPHB3, GGA3, SQLE, RNF19A, PGS1,
MRPL38, EBAG9, TTYH2, JPT1, FNDC3B, GBP2, EFR3A, UTP23, MYOF, TYW2, ECT2, C2orf72, LRATD2, PRKCI, BCHE, KLF10, CYTH1, TNFSF10, RTP4, NHERF1, SEC62, DCUN1D1, SLC38A12, SYT17

Set: 20068109-SuppTable3
Study: PMID:20068109
Link: http://genesigdb.org/genesigdb/signaturedetail.jsp?signatureId=20068109-SuppTable3
